rno-miR-135b-3p
Rattus norvegicus, miRDB v6.0

Method: targets predicted by MirTarget, scored from 50 to 100; a score above 80 is most likely real

Predicted targets, score 80 to 90 (8):
Setd5, Zfp74, Snurf, Scnm1, Tmem200a, Srd5a1, Elmod2, Hnrnpr

Predicted targets, score 90 to 100 (4):
- Adh6 (alcohol dehydrogenase 6 (class V))
- Med19 (mediator complex subunit 19)
- Slc39a12 (solute carrier family 39 member 12)
- Snrpn (small nuclear ribonucleoprotein polypeptide N)
